Organism: Homo sapiens
Source: Probes & Drugs

Targets (4):
- GPR183 (G protein-coupled receptor 183): agonist; biochemical pActivity 5.75
- NPC1L1 (NPC1 like intracellular cholesterol transporter 1): cellular pActivity 5.47
- RORA (RAR related orphan receptor A): cellular pActivity 7.92
- RORC (RAR related orphan receptor C): cellular pActivity 8.0

Compound: PD005886
